GO term: cAMP binding
Species: Caenorhabditis elegans
Database: Gene Ontology annotations
Description: Binding to cAMP, the nucleotide cyclic AMP (adenosine 3',5'-cyclophosphate).
Identifier: GO:0030552
Synonyms: 3',5' cAMP binding; 3',5'-cAMP binding; adenosine 3',5'-cyclophosphate binding; cyclic AMP binding
Parent terms: is a cyclic nucleotide binding; is a adenyl ribonucleotide binding; is a anion binding
Aspect: molecular function
Evidence codes: IBA biological aspect of ancestor

Genes annotated directly (1):
- kin-2 (cAMP-dependent protein kinase regulatory subunit): enables, IBA
